Gene set: regulation of striated muscle contraction (GO:0006942)
Species: Danio rerio
Database: FishEnrichr library GO Biological Process GeneRIF Predicted zscore
Set type: genes predicted for the term from their co-expression with genes already linked to it

Genes (88):
actc2, actn2b, akt2, alcama, amotl2a, aqp8a.1, atp2a1, avpr1aa, bmp10, cap2, cav1, cav3, cdh2, cdh5, cdon, chrnd, col18a1a, dlst, dtnba, dusp6, fgf3, fgfrl1a, foxc1a, fzd2, gapdh,
gas6, gata4, gata5, gata6, heg1, hspb11, hspb7, inppl1a, ism1, itga5, itgb1a, jam3b, kcnh6a, ldb3a, lrrc39, macf1a, mcamb, mef2ca, meis1b, mical2a, msna, msrb3, mustn1b, myh10, mylpfa,
myo18aa, myo18ab, myo1cb, naca, nkx2-5, nme2b.2, notch1b, nppa, nppb, pgk1, plod1a, popdc1, popdc2, ppp2r3a, rapsn, rbm24a, rnf207b, rock2a, smad1, smyd1b, stac3, tbx20, tbx5a, tgfb2, tgfb3,
tmem88a, tmod4, tnnt2a, tpm4a, trim63a, trpv4, unc45b, uqcrb, vclb, vdac2, yap1, ybx1, zeb1b
